Organism: Homo sapiens
Source: Enrichr library DisGeNET
Set type: genes associated with a disease
Resource: https://www.disgenet.org

Genes (33):
- ABCG1 (ATP binding cassette subfamily G member 1)
- AP1S1 (adaptor related protein complex 1 subunit sigma 1)
- ASAH1 (N-acylsphingosine amidohydrolase 1)
- ASNS (asparagine synthetase (glutamine-hydrolyzing))
- CYP27A1 (cytochrome P450 family 27 subfamily A member 1)
- DEPP1 (DEPP autophagy regulator 1)
- DOK7 (docking protein 7)
- FABP1 (fatty acid binding protein 1)
- FADS2 (fatty acid desaturase 2)
- FNDC4 (fibronectin type III domain containing 4)
- GDPD3 (glycerophosphodiester phosphodiesterase domain containing 3)
- HPN (hepsin)
- INHBE (inhibin subunit beta E)
- LPL (lipoprotein lipase)
- LSS (lanosterol synthase)
- MACROH2A1 (macroH2A.1 histone)
- MIGA2 (mitoguardin 2)
- NPC1 (NPC intracellular cholesterol transporter 1)
- NPC2 (NPC intracellular cholesterol transporter 2)
- NR0B2 (nuclear receptor subfamily 0 group B member 2)
- NUPR1 (nuclear protein 1, transcriptional regulator)
- PPARG (peroxisome proliferator activated receptor gamma)
- RAB11A (RAB11A, member RAS oncogene family)
- RAB9A (RAB9A, member RAS oncogene family)
- RPS19 (ribosomal protein S19)
- SCD (stearoyl-CoA desaturase)
- SERPINA3 (serpin family A member 3)
- SFTPD (surfactant protein D)
- SLC2A3 (solute carrier family 2 member 3)
- SREBF1 (sterol regulatory element binding transcription factor 1)
- SREBF2 (sterol regulatory element binding transcription factor 2)
- TAGLN (transgelin)
- WIPI1 (WD repeat domain, phosphoinositide interacting 1)

Set: Lipoidosis
